PMC10952836__F1
Homo sapiens, Harmonizome dataset PFOCR Pathway Figure Associations 2024

Signaling pathways involved in ferroptosis regulation (Pathway Figure Optical Character Recognition, )

Study: PMC10952836
Link: https://pfocr.wikipathways.org/figures/PMC10952836__F1.html
Set type: pathway
Association: protein-pathway associations extracted from figures in published literature
Measurement: association by literature curation

Genes (8):
- ACSL4 (acyl-CoA synthetase long chain family member 4)
- ADA (adenosine deaminase)
- GPX4 (glutathione peroxidase 4)
- LPCAT3 (lysophosphatidylcholine acyltransferase 3)
- SLC3A2 (solute carrier family 3 member 2)
- SLC7A11 (solute carrier family 7 member 11)
- STEAP3 (STEAP3 metalloreductase)
- TEAD2 (TEA domain transcription factor 2)
